Organism: Sus scrofa
Source: Gene Ontology annotations
Aspect: biological process
Evidence codes: IBA biological aspect of ancestor

Genes annotated directly (3):
- Q15B89: involved in, IBA
- SLC35D1 (solute carrier family 35 member D1): involved in, IBA
- SLC35D2 (solute carrier family 35 member D2): involved in, IBA

Further genes annotated to more specific terms (11):
SLC35A3, SLC35A2, SLC35C1, SLC35G6, SLC35B4, SLC35D3, SLC35A1, SLC35D4, SLC35B1, SLC35A5, SLC35A4

GO term: nucleotide-sugar transmembrane transport
The directed movement of nucleotide-sugars into, out of or within a cell, or between cells, by means of some agent such as a transporter or pore. Nucleotide-sugars are any nucleotide in which the distal phosphoric residue of a nucleoside 5'-diphosphate is in glycosidic linkage with a monosaccharide or monosaccharide derivative.
Identifier: GO:0015780
Parent terms: is a organophosphate ester transport; is a nucleobase-containing compound transport; is a transmembrane transport; is a carbohydrate derivative transport
Child terms with annotated genes: purine nucleotide-sugar transmembrane transport (1); pyrimidine nucleotide-sugar transmembrane transport (13)
